Gene list: r2 part of dorsal parvicellular reticular formation
Species: Mus musculus
Database: Enrichr library Allen Brain Atlas
Set type: genes expressed above or below the brain average in a brain structure
Resource: http://www.brain-map.org/

Up-regulated or higher (301):
Abca1, Abca6, Abca9, Abcc10, Adamts3, Agtr2, Alg14, Ankrd16, Ankrd9, Ano10, Ano7, Anxa2, Anxa9, Ap1ar, Arhgap9, Asb17, Atp5mf, Bcas1, Bcl2l13, Best1, C16ORF72, C17ORF99, C1ORF116, C1ORF158, C2cd2,
C3ORF17, C5ORF47, C5ORF63, C9orf72, Cacybp, Cad, Calcb, Caprin2, Cast, Ccdc110, Ccr5, Cd151, Cd55, Cda, Cdx4, Cep152, Cep290, Cfap70, Cfl2, Chd9, Chodl, Chpf, CHST6, Cidec, Clec4n,
Clic3, Cmc1, Ccr4, Coq10a, Cpm, Cpvl, Crygn, Cst8, Gip, Cthrc1, Cxxc4, Dach2, Ddx10, Ddx19b, Dffa, Diaph1, Dis3, Dis3l, Dmp1, Dmrt3, Dsc2, Eaf1, Echs1, Eci2, Eef1akmt2,
Elmod2, Epc2, Erich1, Esrp2, Esyt1, Evpl, Fam120b, Fam13c, Fam8a1, Fbxl18, Fbxo24, Fbxo40, Fchsd2, Fermt3, Fes, Fgd1, Fgf23, Fitm2, Gbp2, Gdap2, Gem, Gemin7, Ghrl, Gimap1-gimap5, Glyat,
Gmppb, Golim4, Gpx1, Greb1, Grin2d, Gsc, Gsr, Gxylt1, Gyg1, H1f6, Hars1, Hat1, Hccs, Hddc2, Helq, Hgsnat, Hibch, Hmcn1, Hmgxb4, Hoxc10, Hpn, Hspb8, Idua, Igsf10, Il13ra2,
Il1rl1, Ints2, Isl2, Itga2, Itga3, Itga9, Itgb1bp2, Itpr2, Itpr3, Jak1, Jkamp, Kcnj14, Kcnrg, Kctd10, Khk, KIAA1919, Klk10, Klk14, Layn, Lcorl, Lgals1, Lipa, LOC101928991, Lpcat2, Lrrc26,
Lyg2, Lyzl6, MAGEA11, Med21, Mipol1, Mms22l, Mphosph9, Mrm1, Mrm3, Mrpl10, Mrpl22, Mrpl47, Msn, Mtap, Mtm1, Muc5b, Myadml2, Myo6, Myom2, Ncf1, Nectin4, Neurod4, Nhs, Nif3l1, Ninj1,
Nipbl, Nol9, Nphs1, Nrg3, Nsrp1, Ooep, Orai1, Orc3, Ostf1, P2rx6, P2ry2, Pacrg, Pals1, Paqr4, Pard3b, Parva, Pcyox1l, Pde12, Pdgfd, Pfn3, Pgm3, Phip, Phtf1, Pkn3, Plau,
Plcd4, Plin5, Pms2, Polg2, Polh, Ppig, Ppl, Ppp3r2, Prap1, Pstpip2, Pth, Tns1, Rassf10, Rbak, Rel, Rhbdd3, Rnaseh2c, Rpain, Rpgrip1l, Rpp30, Sarm1, Sat1, Saxo6, Scamp1, Sele,
Senp5, SERPINA3, Serpina7, Serpine1, Sftpc, Spp1, Shcbp1, Shisal2b, Shroom4, Sirt1, Slc10a4, Slc2a8, Slc37a4, Slc41a2, Slc6a4, Smc1a, Smc6, Xdh, Spaca4, Spdef, Spdya, Spire2, Spr, Ssbp1, Stk3,
Stk32a, Surf2, Syt3, Tal2, Tapt1, Tas1r1, Tbc1d5, Tcf15, Tcf21, Thg1l, Timm8a1, Tm2d1, Tmem126b, Tmem207, Tmem86b, Tnfaip3, Tnfsf13b, Tnni1, TPD52L3, Trappc1, Trex2, Triap1, Trim72, Tsen15, Tsks,
Ttk, Ttc36, Txnrd1, Tyw1, Ube2l6, Ufd1, Upp2, Usp25, Uts2, Vamp3, Vgll2, Vsx1, Wdr59, Wdr81, Wtap, Xaf1, Zdhhc1, Zdhhc3, Zfp30, Zfp511, Zfp689, Zmat1, Zmym1, ZNF420, ZNF449,
ZNF454

Down-regulated or lower (300):
Omp, Cntln, Nkain3, OR1I1, Slc47a1, Kcnh6, Kcnk7, Fsd2, C1qtnf2, Meig1, Cenpk, Rnf186, Slc25a35, Or51d1, Vwde, Ppef1, Kcng3, Cd46, Aebp1, Col25a1, Dapk2, Crls1, Or2t1, Vamp2, Asxl3,
Or13j1, Miox, Tnfaip8l1, Ugt2b5, Rfx3, OR7C1, Bik, Wdr72, Traf4, Cct6b, Ano2, Rad51ap1, Enpp3, Serp1, Scgb3a2, Wdr86, Alppl2, Zfp608, OR2T8, Hacd4, Mpzl3, Tdrd1, Btg3, Dppa2, Pou5f1,
Pcdhac1, Tnfsf8, Clec4g, DUSP13, Pcdhga3, Zcchc9, Gp6, Pcca, Gpr55, Pnrc2, Crabp2, Eif4enif1, Hhat, Pheta2, Pth2r, C12ORF56, Fzd2, Cav3, Dapp1, Col8a1, Fbxw4, Ap4m1, Prph2, Bpifa1, Crip1,
Pamr1, Il34, Polr2d, Unc5d, Tmem119, Ston1, C1qb, Pcsk4, KIAA2022, Myl12b, Dapl1, Cdc42ep4, Tfap2d, Cyp17a1, Xrcc2, Pof1b, Ltf, Gtf2a2, ZNF616, Lama4, Gpx8, Ttpa, Slc44a4, Thumpd1, Vav1,
Acot1, Csf3r, Fam161a, Dpy19l2, Rbm4b, Krt6b, Upk3b, Mfsd2b, Mrpl14, Fcgr2b, Cd5l, Zbtb8a, C3ORF52, Arl13a, Igsf8, Mmp21, Usp18, P2rx2, Klf6, Gramd2a, Actl7b, Jam2, Ung, Ccdc134, C11ORF91,
Pard6g, Cwc15, Frmd6, Nt5e, Rpl30, Cpa5, Fbxo17, Prr9, Hnf4g, Rgsl1, Tcp11l2, Lhfpl2, Plac1, Slc6a19, Xbp1, Hook1, Ncor1, Fam181b, Dmrta1, C9ORF9, Or10q1, Or56a4, Unk, Exoc6, Id2,
Emp3, Syt1, Tmem144, Nupr1, Tmem171, Or1q1, Tbc1d21, Pts, Aadac, Eps8l3, Slc1a3, Or6k2, Samd11, Gstm1, Catsperg2, Cxcl13, Slc22a1, Myom3, Sebox, Cd300e, Boll, Rlbp1, Slc16a3, Adamts13, Adora3,
Zfp667, Plscr1, Lypd6, Slc66a2, Heca, Slc10a1, Setbp1, Myod1, Tent5b, Slc66a1, Rfesd, Nxph2, Rbm44, Smpd2, Zpld1, Smtn, Npy2r, Ulbp1, Vwa3a, Gtsf1l, Rnf2, Bpifb4, ZNF286A, Fgd6, Lgsn,
Uqcrq, Fancb, Scn7a, Zswim3, Cndp1, Tlr9, Hpx, Hemgn, Cnksr2, Tnfsf13, Dmbt1, Wbp2nl, Stoml3, OR4C45, Stag3, Fjx1, Zfp263, Mpzl1, Foxa1, Gpr142, Gap43, Trem1, Fblim1, Slc22a15, Actn2,
Sh3yl1, Ctxn2, Dennd10, Necap2, Rin1, Gprasp3, Cebpe, Bhlhe23, D2hgdh, Dnmt3l, Ptprt, Ppef2, Ly75, Npy, Poglut2, Epsti1, Tmem53, Tdrd5, Fos, Il16, Rbpms, Kcp, Ercc8, Tspan10, Stra6,
Engase, Cabp5, Krt81, Mycbpap, Nudt6, Capsl, Rab34, CSHL1, Nfkbil1, Klk4, Smagp, Sack1e, Ppic, Chrne, Gnat2, C17ORF104, C3ar1, Npas2, C16ORF78, Dpt, Spopl, Pcdha7, Eno4, Ap1s3, Fshr,
Srms, Gpr4, Itgae, Plcb3, Slc6a3, COMMD3-BMI1, Brdt, Spns3, Pcdhga10, Msr1, Cd19, Or6a2, Ccdc63, Bicdl2, Lingo2, Med7, Ttll10, C17ORF50, OR1S1, Il13ra1, Dph3, Cyp26a1, Hyal1, Bex4, Slc25a47
